Organism: Caenorhabditis elegans
Source: WormEnrichr library GO Biological Process AutoRIF Predicted zscore
Set type: genes predicted for the term from their co-expression with genes already linked to it

Genes (200):
vhp-1, dmsr-1, T12A7.2, ifbp-1, azin-1, ptp-1, K03A11.5, ipla-7, Y70G10A.3, pes-7, unc-9, Y54G2A.11, spv-1, unk-1, cest-26, C26D10.6, sem-4, dnbp-1, mef-2, nhr-3, nep-11, mlk-1, sma-9, kin-1, zfh-2,
bar-1, kcc-2, unc-73, ncr-1, wdr-62, lin-14, saeg-1, par-1, gfrl-1, itx-1, ist-1, K02A6.3, daf-5, camt-1, atgp-1, nhx-4, ceh-18, lfe-2, mca-2, unc-10, slo-1, hda-4, exc-7, ampd-1, ace-2,
nep-2, hlh-11, abts-3, pck-1, soc-2, egl-15, frm-3, ZK470.2, tps-2, inx-1, T23F2.2, F46G10.2, jph-1, F28C1.3, gei-1, aakg-4, pde-6, pde-4, nrx-1, dop-5, egl-44, pat-12, Y43E12A.2, tax-6, unc-13,
ncs-2, DH11.5, marc-5, rpy-1, madf-9, bam-2, ZC581.9, nkb-3, unc-49, cebp-1, R05G6.10, F21D12.3, ncx-2, clip-1, abt-2, egl-4, gpcp-1, nlg-1, nfki-1, nep-26, C34F6.10, T28D6.4, tom-1, npr-28, qui-1,
prk-1, klf-1, F55H12.3, snf-3, catp-7, lec-3, sma-10, pdfr-1, ptl-1, srr-4, rskn-2, C27H5.2, gbb-1, nep-21, hir-1, mpz-1, tub-2, cpna-1, lin-2, pef-1, zyx-1, dgk-5, ZC190.4, aex-3, T01E8.1,
acy-3, exc-5, dyc-1, aat-5, tpa-1, acs-17, fbxl-1, F32B5.7, egl-19, dlk-1, gon-2, mrp-1, rig-6, nhr-5, lfi-1, kin-36, unc-16, ccch-1, slo-2, feh-1, sipa-1, deb-1, crim-1, C14A4.12, nlp-14,
tps-1, frpr-5, rbf-1, lev-10, unc-82, lin-59, H10E21.5, C44H9.5, frm-1, Y92H12A.2, unc-43, unc-103, nhr-45, egl-8, unc-53, K05F1.6, mgl-2, xbx-5, T13H5.1, mca-3, klp-4, twk-8, olrn-1, pde-1, C45G7.13,
ZK131.11, kin-2, plc-1, ras-1, lin-18, unc-36, nhr-14, trk-1, pitp-1, lim-9, sesn-1, nhr-88, egl-10, gem-1, kin-29, ilcr-1, unc-14, T19D12.2, ckr-2, F32B5.6, dyn-1, unc-2, rege-1, hif-1, shl-1

Gene list: response to lipid (GO:0033993)
